Organism: Mus musculus
Source: MSigDB 2026.2.Mm, GO biological process

Members (7):
Hpgd, Abhd16a, Cbr1, Lypla2, Cyp4f15, Cbr1b, Ptgr1

Gene list: GOBP_PROSTANOID_CATABOLIC_PROCESS
prostanoid catabolic process
Exact source: GO:0062232
